# alpha-N-acetylglucosaminidase activity

Organism: Caenorhabditis elegans
Source: Gene Ontology annotations
Aspect: molecular function
Evidence codes: IBA biological aspect of ancestor

Catalysis of the hydrolysis of terminal non-reducing N-acetyl-D-glucosamine residues in N-acetyl-alpha-D-glucosaminides.

Genes annotated directly (1):
- K09E4.4 (Alpha-N-acetylglucosaminidase): enables, IBA

Identifier: GO:0004561
Parent terms: is a hexosaminidase activity
